Organism: Homo sapiens
Source: Harmonizome dataset PFOCR Pathway Figure Associations 2024
Set type: pathway
Association: protein-pathway associations extracted from figures in published literature
Measurement: association by literature curation

Genes (10):
C1R, C1S, C2, C3, C4A, C5, C6, C9, MASP1, MASP2

Gene set: PMC10540768__F2
Unleashing the power of complement activation: unraveling renal damage in human anti-glomerular basement membrane disease (Pathway Figure Optical Character Recognition, )
Study: PMC10540768
Link: https://pfocr.wikipathways.org/figures/PMC10540768__F2.html
